GO term: middle ear morphogenesis
Species: Canis lupus familiaris
Database: Gene Ontology annotations
Description: The process in which the anatomical structures of the middle ear are generated and organized. The middle ear is the air-filled cavity within the skull of vertebrates that lies between the outer ear and the inner ear. It is linked to the pharynx (and therefore to outside air) via the Eustachian tube and in mammals contains the three ear ossicles, which transmit auditory vibrations from the outer ear (via the tympanum) to the inner ear (via the oval window).
Identifier: GO:0042474
Parent terms: is a embryonic morphogenesis; part of ear morphogenesis
Aspect: biological process
Evidence codes: IEA electronic annotation

Genes annotated directly: involved in, IEA (4):
EDNRA, GSC, NOG, OSR1
